GO term: neuregulin binding
Species: Xenopus tropicalis
Database: Gene Ontology annotations
Description: Binding to a neuregulin, a member of the EGF family of growth factors.
Identifier: GO:0038132
Parent terms: is a growth factor binding
Aspect: molecular function
Evidence codes: IBA biological aspect of ancestor

Genes annotated directly (1):
- erbb3 (erb-b2 receptor tyrosine kinase 3): enables, IBA
